fungal-type cell wall assembly
Nakaseomyces glabratus CBS 138, Gene Ontology annotations

The aggregation, arrangement and bonding together of a set of components to form a fungal-type cell wall.

Identifier: GO:0071940
Parent terms: is a fungal-type cell wall organization; is a cell wall assembly; part of fungal-type cell wall biogenesis
Child terms with annotated genes: ascospore wall assembly (1)
Aspect: biological process
Evidence codes: IMP mutant phenotype

Genes annotated directly (1):
- KRE5 (Kre5p): acts upstream of or within, IMP PMID:27548283

Further genes annotated to more specific terms (1):
- ECM33 (Ecm33p)
